Trypanosoma brucei rhodesiense: curated Gene Ontology annotations
Source: UniProt-GOA
Evidence codes: IC inferred by curator; IDA direct assay; IMP mutant phenotype; IPI physical interaction; ISM sequence model; ISS sequence or structural similarity; RCA reviewed computational analysis; TAS traceable author statement

ciliary pocket (cellular component, GO:0020016)
- SRA (Trypanosome variant surface glycoprotein A-type N-terminal domain-containing protein): part of, IDA PMID:21705681

cilium (cellular component, GO:0005929)
- O15697 (Trypanin): located in, IDA PMID:11864997

cytoplasm (cellular component, GO:0005737)
- Q967Y4 (Zinc finger protein 2): located in, IDA; located in, IC PMID:11726506
- O61069 (Adenylate kinase): located in, ISS
- coxVI (Putative cytochrome c oxidase subunit VI): located in, IDA
- RPL10A (Large ribosomal subunit protein uL1): located in, IDA

cytoskeleton (cellular component, GO:0005856)
- O15697: part of, IMP PMID:11864997

large ribosomal subunit (cellular component, GO:0015934)
- RPL10A: part of, ISM

mRNA cleavage and polyadenylation specificity factor complex (cellular component, GO:0005847)
- Q86G58 (Cleavage and polyadenylation specificity factor 30 kDa subunit): part of, TAS PMID:12746436; part of, IPI with GeneDB:Tb927.11.14560 PMID:26727667

microtubule cytoskeleton (cellular component, GO:0015630)
- KMP-11 (Kinetoplastid membrane protein 11): located in, ISS

mitochondrion (cellular component, GO:0005739)
- coxVI: located in, IDA PMID:18242729; located in, RCA PMID:20660476; located in, ISM

nucleolus (cellular component, GO:0005730)
- RPL10A: located in, IDA

nucleoplasm (cellular component, GO:0005654)
- Q86G58: located in, IDA

nucleus (cellular component, GO:0005634)
- Q86G58: located in, IDA PMID:28727848

proteasome core complex, alpha-subunit complex (cellular component, GO:0019773)
- O96788 (Proteasome subunit alpha type-1): part of, ISS

proteasome core complex, beta-subunit complex (cellular component, GO:0019774)
- O96780 (Proteasome subunit beta): part of, TAS PMID:7499235

ribosome (cellular component, GO:0005840)
- RPL10A: located in, ISM

RNA processing (biological process, GO:0006396)
- Q86G58: acts upstream of or within, IMP PMID:12746436

cell differentiation (biological process, GO:0030154)
- Q967Y4: acts upstream of or within, IMP PMID:11726506

cilium-dependent cell motility (biological process, GO:0060285)
- O15697: acts upstream of or within, IMP PMID:11864997

cytoskeleton organization (biological process, GO:0007010)
- KMP-11: involved in, ISS

microtubule polymerization (biological process, GO:0046785)
- Q967Y4: acts upstream of or within, TAS PMID:11726506

polycistronic mRNA processing (biological process, GO:0031426)
- Q86G58: acts upstream of or within, IMP PMID:12746436

small GTPase-mediated signal transduction (biological process, GO:0007264)
- Q26693 (Ras-related protein RAB-4): acts upstream of or within, ISM
- Q26694 (Ras-related protein RAB-5): acts upstream of or within, ISM

translation (biological process, GO:0006412)
- RPL10A: acts upstream of or within, ISM

AMP kinase activity (molecular function, GO:0004017)
- O61069: enables, ISS

GTPase activity (molecular function, GO:0003924)
- Q26693: enables, ISM
- P04106 (Tubulin alpha chain): enables, ISS
- Q26694: enables, ISM

RNA binding (molecular function, GO:0003723)
- Q967Y4: enables, ISM PMID:20444260
- Q86G58: enables, ISM PMID:20444260

cytochrome-c oxidase activity (molecular function, GO:0004129)
- coxVI: enables, ISM

endopeptidase activity (molecular function, GO:0004175)
- O96780: enables, TAS PMID:9741626

mRNA binding (molecular function, GO:0003729)
- Q967Y4: enables, IDA PMID:26784394

nucleic acid binding (molecular function, GO:0003676)
- Q967Y4: enables, ISM
- Q86G58: enables, ISM

phosphate ion binding (molecular function, GO:0042301)
- RPL10A: enables, IDA PMID:30230089

structural constituent of ribosome (molecular function, GO:0003735)
- RPL10A: enables, ISM

thioredoxin-dependent peroxiredoxin activity (molecular function, GO:0140824)
- Q26695 (Thioredoxin peroxidase): enables, ISS
